microRNA set: NAD+-histone H3S10 serine ADP-ribosyltransferase activity (GO:0140817)
Species: Rattus norvegicus
Database: miEAA, GO Annotations indirect mature

microRNAs (2):
rno-miR-7a-5p, rno-miR-7b
